microRNA set: negative regulation of response to gamma radiation (GO:2001229)
Species: Mus musculus
Database: miEAA, GO Annotations indirect mature

microRNAs (1):
mmu-miR-324-3p
